Organism: Homo sapiens
Source: ChEA3 tissue library, retina
Content: genes co-expressed with the factor in samples of this tissue

Co-expressed genes (300):
TRRAP, ZFP41, PRRC2B, PTPRF, SETD1B, RP11-8L18.3, KMT2D, SPEN, DNAJC11, UBR4, RP11-288K12.1, AMZ1, SEC16A, CCDC17, RP11-2J18.1, RNF148, RPS20P15, UBAP2, SAP130, CORT, CICP14, AC003080.4, HSPA8P15, DUTP2, RP11-201O14.2,
SPDYE8, ALX3, MMP17, DTX2P1, ELOBP4, RP11-117N2.2, ARHGAP39, PIGCP1, HTT, RPL23AP50, HTR1DP1, RP11-5P18.1, RP11-420A21.1, CTD-2062A1.2, RP11-829H16.5, RP11-320P11.1, AC124914.3, HMGN1P8, TNRC18, ARF1P2, NRG1, NDUFA3P2, SPDYE6, RBM17P2, RP11-239C9.1,
YRDCP2, RP11-211A18.2, OR7E126P, XBP1P1, PHB1P19, RP11-305O4.2, AC104058.1, BRPF1, RP11-201O14.1, RCC2, YRDCP1, PHB1P12, RLIMP1, AC018442.1, BEND3P3, PDHA1P1, ABTB2, HMGB3P9, RP13-1056D16.2, RP11-1070A24.1, ATP5PDP4, RBM19, RP11-330C7.3, ENPP7P12, RP4-597J3.1,
RP3-355L5.3, DUSP8P5, RPS16P5, RP11-575G13.2, C1orf159, RGP1, OFD1P17, CTD-2568A17.1, RP11-677M14.6, KPNA6, SMARCC2, NKD2, RP11-275F13.3, STK25, CIZ1, CPSF1, ZNF316, MARK2, MAST2, RP11-451F14.1, SETP5, CRIPTOP6, HNRNPA1P68, MACF1, RP11-161H23.10,
AGAP2, B4GALNT1, DLG5, TCP11L1, RP11-767L7.1, NONOP2, NDUFB10P2, BCAS2P2, CTA-313A17.2, YBX1P4, COX6CP14, RP4-800M22.2, HIVEP3, TRIO, RP11-631M6.3, TENT4A, RP11-235P11.1, RP3-472M2.2, HNRNPA1P49, RP11-312B8.2, RP11-157L3.9, PSMA2P1, ADGRB1, H2BC20P, RP11-95I19.2,
SMURF1, RP11-767L7.2, RP11-351O1.4, RP11-102M11.1, NUTM2D, RP11-731D1.1, RP11-182I10.2, TATDN1P1, RP11-665C16.1, RP1-145M24.1, GPR52, RP11-767N6.2, RP11-17G11.1, CNTNAP3P2, NUTM2B, ARID1A, RPS20P4, LSM12P1, EEF1B2P7, AP000769.1, RP11-317B17.4, RBM17P3, LAP3P1, NUTM2A, RP11-1174L13.2,
ZNF652P1, AP004290.1, FOXK1, PRSS48, TUBA3D, KRT18P31, ATP5PBP1, ELOA, RP11-397P13.6, HSPE1P13, ATP8A2P2, RP11-474D14.2, RP11-393I2.2, RP4-591B8.2, TP73, MRPS6P2, RP11-812I20.2, DAQB-143M3.10, RP11-680L20.1, RP11-479F13.1, WNK1, PIK3CD, RP11-211A18.1, CLIP2, RP11-274J7.3,
KIF24, H4C13, RP11-532F6.2, RP11-603K19.1, RP11-473O4.1, RP1-308E4.1, RBM14, TMEM39B, AC023271.1, SH2B2, KNOP1P2, RP11-1060J15.3, ACKR5, RP11-160A9.3, CTD-2566J3.2, H2AZP4, CICP16, RP11-205A8.3, SUGT1P2, RPS15AP16, RP11-697N18.3, RP11-834C11.7, AC069213.4, RP11-453E17.4, RP11-101O6.2,
RP11-346C16.1, QSER1, RP11-539G18.1, KIFC2, NUP188, TAS2R3, SRGAP2, SLC25A6P3, TCOF1, RPL36AP41, MRPL57P8, PRH1-PRR4, THRAP3, RP11-252I14.2, PUM1, PHKA1P1, EP400, IGF2BP2, SIPA1L3, GJB7, ANAPC10P1, SLC29A2, SHMT1P1, RP11-390P2.2, MAPK6P3,
CTB-152G17.5, HSPE1P11, SPRN, CTB-20D2.1, ARID1B, RP5-1173P7.1, DDTP1, NUTM2G, RP11-346C16.2, EIF4EBP1P1, NTAN1P2, TATDN2P2, RP11-84A14.6, CTD-2024I7.1, RP11-288H12.3, RP5-1142J19.2, AC021876.4, SPDYE17, NUDT13, CTD-2265D6.2, RP11-30L15.4, TXLNA, RP11-30B1.1, ATXN2, HIGD1AP17,
TCAF1P1, LRSAM1, RBM15, GLI4, AC004893.10, RP11-420B22.2, RP4-814D15.1, ATP6V0E1P1, RP4-682C21.2, SRMP2, RPS15AP10, NUTM2E, RP1-224A6.8, PHC1P1, ZFP69B, ADCK5, H2BC14, PDZK1P1, CTD-2083E4.5, CBL, DTX2, CNOT4, GJA1P1, HMGB1P19, TMEM14EP,
FBXO41, HSPE1P27, NOL9, DBNDD1, SLC25A14P1, AC097721.1, DOCK4, DENND4B, RP11-950K24.2, CFAP157, RP11-451H23.1, AP004289.2, ATXN7L1, SRP72P2, AC012066.1, RP4-800G7.3, AC012358.4, PRKDC, KLRB1, CASTOR2, AK3P5, SLC2A6, DEFB122, RP11-475E11.2, PPP1R8P1

Transcription factor: ZNF142 (zinc finger protein 142)
